Organism: Homo sapiens
Source: Rat Genome Database disease ontology annotations
Evidence codes: IAGP association of genotype and phenotype

Genes annotated directly (2):
- BMPR1B (bone morphogenetic protein receptor type 1B): IAGP from ClinVar PMID:25741868
- CAV1 (caveolin 1): IAGP from ClinVar; IAGP from OMIM; IAGP from ClinVar PMID:22474227; 2 more

Disease: primary pulmonary hypertension 3
Identifier: DOID:9007888
Synonyms: PPH3; Primary Pulmonary Hypertension, 3
Parent terms: is a primary pulmonary hypertension
